GO term: sulfur dioxygenase activity
Species: Bos taurus
Database: Gene Ontology annotations
Description: Catalysis of the reaction: S-sulfanylglutathione + O2 + H2O = sulfite + glutathione + 2 H+.
Identifier: GO:0050313
Synonyms: sulphur dioxygenase activity
Parent terms: is a oxidoreductase activity, acting on single donors with incorporation of molecular oxygen, incorporation of two atoms of oxygen
Aspect: molecular function
Evidence codes: IBA biological aspect of ancestor; IEA electronic annotation; ISS sequence or structural similarity

Genes annotated directly (1):
- ETHE1 (ETHE1 persulfide dioxygenase): enables, IEA; ISS; IBA
